Organism: Drosophila melanogaster
Source: FlyBase phenotype annotations (phenotypic class, or the anatomical structure affected)

Genes whose perturbation gives this phenotype (1):
- Antp (Antennapedia): Antp<1> PMID:20056681

Phenotype: muscle cell of mesothoracic dorsal acute muscle 3
Any muscle cell (FBbt:00005074) that is part of some mesothoracic dorsal acute muscle 3 (FBbt:00058356).
Identifier: FBbt:00000525
Synonyms: muscle cell of mesothoracic dorsal internal oblique muscle 2; T2 DA3 cell; T2 dio2 cell
Parent terms: is a mesothoracic dorsal acute muscle cell; is a muscle cell of dorsal acute muscle 3; part of mesothoracic dorsal acute muscle 3
Child terms with annotated genes: muscle cell of metathoracic dorsal acute muscle 3 (1)
